Organism: Mus musculus
Source: Alliance of Genome Resources disease annotations
Evidence codes: IEA electronic annotation

Associated genes (1):
- Med17 (mediator complex subunit 17): implicated via orthology, IEA based on MED17 (Hsa)

Disease: infantile cerebral and cerebellar atrophy with postnatal progressive microcephaly
A brain disease characterized by cerebral and cerebellar atrophy, postnatal progressive microcephaly and intellectual disability that has material basis in homozygous or compound heterozygous mutation in MED17 on 11q21.
Identifier: DOID:0111262
Synonyms: MED17-RELATED CONDITION; postnatal progressive microcephaly, seizures, and brain atrophy; postnatal progressive microcephaly with seizures and brain atrophy
Parent terms: is a autosomal recessive disease; is a microcephaly; is a visual epilepsy; is a Atrophy; is a brain disease
